# Metaphyseal chondrodysplasia, Jansen type ORPHA:33067

Organism: Homo sapiens
Source: Enrichr library Orphanet Augmented 2021
Set type: genes associated with a disease
Resource: http://www.orphadata.org/

Genes (101):
- CNTFR (ciliary neurotrophic factor receptor)
- HSPB8 (heat shock protein family B (small) member 8)
- PDGFRB (platelet derived growth factor receptor beta)
- HTRA1 (HtrA serine peptidase 1)
- SOD3 (superoxide dismutase 3)
- GFRA1 (GDNF family receptor alpha 1)
- CHRD (chordin)
- RUNX1T1 (RUNX1 partner transcriptional co-repressor 1)
- NFATC4 (nuclear factor of activated T cells 4)
- BOC (BOC cell adhesion associated, oncogene regulated)
- FNDC4 (fibronectin type III domain containing 4)
- ITGA7 (integrin subunit alpha 7)
- COL4A1 (collagen type IV alpha 1 chain)
- EDNRA (endothelin receptor type A)
- BGN (biglycan)
- CPE (carboxypeptidase E)
- IGF2 (insulin like growth factor 2)
- COL6A1 (collagen type VI alpha 1 chain)
- PHLDB1 (pleckstrin homology like domain family B member 1)
- COL14A1 (collagen type XIV alpha 1 chain)
- MFAP4 (microfibril associated protein 4)
- HSPB6 (heat shock protein family B (small) member 6)
- TEK (TEK receptor tyrosine kinase)
- PLPP3 (phospholipid phosphatase 3)
- PTH1R (parathyroid hormone 1 receptor)
- TCEAL7 (transcription elongation factor A like 7)
- COL5A1 (collagen type V alpha 1 chain)
- RCAN2 (regulator of calcineurin 2)
- ADCY5 (adenylate cyclase 5)
- PALM (paralemmin)
- TBX2 (T-box transcription factor 2)
- FBXL7 (F-box and leucine rich repeat protein 7)
- PDZRN3 (PDZ domain containing ring finger 3)
- FLNC (filamin C)
- MPDZ (multiple PDZ domain crumbs cell polarity complex component)
- HSPB2 (heat shock protein family B (small) member 2)
- BMPER (BMP binding endothelial regulator)
- TNS2 (tensin 2)
- LMOD1 (leiomodin 1)
- ANK2 (ankyrin 2)
- TLN2 (talin 2)
- KCNJ8 (potassium inwardly rectifying channel subfamily J member 8)
- SMIM10L2B (small integral membrane protein 10 like 2B)
- RARRES2 (retinoic acid receptor responder 2)
- FERMT2 (FERM domain containing kindlin 2)
- COL4A2 (collagen type IV alpha 2 chain)
- MOCS1 (molybdenum cofactor synthesis 1)
- ISLR (immunoglobulin superfamily containing leucine rich repeat)
- ZNF423 (zinc finger protein 423)
- EFS (embryonal Fyn-associated substrate)
- LGI4 (leucine rich repeat LGI family member 4)
- CDO1 (cysteine dioxygenase type 1)
- SEMA6D (semaphorin 6D)
- F10 (coagulation factor X)
- SLIT2 (slit guidance ligand 2)
- PTPRD (protein tyrosine phosphatase receptor type D)
- ANGPTL2 (angiopoietin like 2)
- COL3A1 (collagen type III alpha 1 chain)
- ARHGEF25 (Rho guanine nucleotide exchange factor 25)
- CXCL12 (C-X-C motif chemokine ligand 12)
- PKDCC (protein kinase domain containing, cytoplasmic)
- ARHGEF17 (Rho guanine nucleotide exchange factor 17)
- GJA1 (gap junction protein alpha 1)
- DAAM2 (dishevelled associated activator of morphogenesis 2)
- TMEM47 (transmembrane protein 47)
- MYL3 (myosin light chain 3)
- APLNR (apelin receptor)
- CRYAB (crystallin alpha B)
- NES (nestin)
- CACNA2D1 (calcium voltage-gated channel auxiliary subunit alpha2delta 1)
- PTPN21 (protein tyrosine phosphatase non-receptor type 21)
- PCDH18 (protocadherin 18)
- FRZB (frizzled related protein)
- LDB2 (LIM domain binding 2)
- TMEM100 (transmembrane protein 100)
- TRIL (TLR4 interactor with leucine rich repeats)
- MRGPRF (MAS related GPR family member F)
- RASL12 (RAS like family 12)
- LIFR (LIF receptor subunit alpha)
- OBSL1 (obscurin like cytoskeletal adaptor 1)
- C1QTNF5 (C1q and TNF related 5)
- IGFBP5 (insulin like growth factor binding protein 5)
- PTN (pleiotrophin)
- SLC6A1 (solute carrier family 6 member 1)
- EFHD1 (EF-hand domain family member D1)
- JCAD (junctional cadherin 5 associated)
- GPRC5B (G protein-coupled receptor class C group 5 member B)
- THY1 (Thy-1 cell surface antigen)
- FIBIN (fin bud initiation factor homolog)
- PAMR1 (peptidase domain containing associated with muscle regeneration 1)
- PDGFRA (platelet derived growth factor receptor alpha)
- SHC2 (SHC adaptor protein 2)
- RAMP2 (receptor activity modifying protein 2)
- HSPA12A (heat shock protein family A (Hsp70) member 12A)
- FAM13C (family with sequence similarity 13 member C)
- TRABD2B (TraB domain containing 2B)
- COL1A2 (collagen type I alpha 2 chain)
- AQP1 (aquaporin 1 (Colton blood group))
- ADAMTS9 (ADAM metallopeptidase with thrombospondin type 1 motif 9)
- CCDC3 (coiled-coil domain containing 3)
- CGNL1 (cingulin like 1)
